Organism: Schizosaccharomyces pombe
Source: Gene Ontology annotations
Aspect: cellular component
Evidence codes: HDA high-throughput direct assay; IBA biological aspect of ancestor; IDA direct assay; IEA electronic annotation; TAS traceable author statement

Genes annotated directly (20):
- alp1 (tubulin-specific chaperone cofactor D Alp1): is active in, IDA PMID:9450991
- alp14: is active in, HDA PMID:16823372
- ase1: is active in, HDA PMID:16823372 | located in, IEA
- cut12 (protein Cut12): is active in, HDA PMID:16823372
- cut7: is active in, HDA PMID:16823372 | located in, IEA
- dis1: is active in, IDA (existence overlaps mitotic interphase) PMID:7628693; IDA (existence overlaps mitotic interphase) PMID:9078390
- dli1 (meiotic dynein intermediate light chain Dli1/Dil1): is active in, IDA PMID:20404563
- kin1 (MARK/PAR-1 kinase Kin1): is active in, TAS PMID:15050371
- klp2: is active in, HDA PMID:16823372 | located in, IEA
- klp5: is active in, HDA PMID:16823372; IDA PMID:18799626 | located in, IEA
- klp6: is active in, IDA PMID:18799626
- mal3 (microtubule-binding protein Mal3): is active in, IDA PMID:9348288
- mcp1 (protein mcp1): is active in, HDA PMID:16823372 | located in, IEA
- mmb1: is active in, HDA PMID:10759889; HDA PMID:16823372
- mto1 (gamma tubulin complex linker Mto1): is active in, IDA PMID:15120067
- mto2 (gamma tubulin complex linker Mto2): is active in, IDA PMID:15837798
- mug184 (protein mug184): is active in, HDA PMID:16823372
- peg1 (CLASP family microtubule-associated protein): is active in, HDA PMID:16823372
- ssm4 (dynactin microtubule-binding subunit, p150-Glued Ssm4): is active in, HDA PMID:16823372
- tea1 (cell end marker Tea1): is active in, HDA PMID:16823372

Genes annotated directly: located in, IEA (5):
dlc2, klp3, nda3, pkl1, tea2

Genes annotated directly: is active in, IBA (10):
spn4, alp31, tea4, spn7, spn3, spn1, alp41, spn6, spn2, spn5

Further genes annotated to more specific terms (243):
apm3, mat1-Mc, pex8, dad1, php4, mug30, apm4, par1, slx8, SPOM_SPBC19G7.04, dad3, ssp2, mdb1, bir1, fin1, urk1, paa1, tgs1, klp8, ppc89, spc24, pcp1, dad5, las1, apl1,
SPOM_SPBC1685.04, fta7, crs1, cut20, SPOM_SPBC1604.16C, ckb1, dma1, utp4, nuf2, dhc1, sid1, ppa3, mug93, pmk1, dic1, cka1, cdc13, wee1, sid4, pim1, rrn11, cdh1, sec8, apm1, gtb1,
csm1, alx1, snt2, spo15, utp11, exo1, cdc14, ima1, SPOM_SPBC31F10.17C, cph2, spc34, mad1, rng2, utp21, duo1, hhp1, dsk1, atb2, mug5, alp7, sog2, csc4, cdc48, dbl5, rad4,
dms1, spc19, msp1, msd1, fib1, arp10, pdk1, bqt1, cdc31, cmr2, ppk15, alp16, sec6, lsb5, cig2, bms1, cfh1, cdc11, csc1, fta6, ypt3, rec8, rpn8, meu14, gef2,
ask1, nog2, dnm1, csc3, dad4, dad2, mlh1, rrp12, abp2, ntr1, cut1, nsk1, mzt1, kms1, spo13, tcb2, psl1, brr6, bis1, shf1, cdr2, kap95, spk1, rik1, snu23,
cut2, plo1, dfp1, mub1, ers1, rad54, irs4, pmo25, dbl1, lem2, dbl2, ltc2, byr4, syb1, slp1, dnt1, rhp7, vps1, tip1, cut11, myp2, toe2, spg1, csi2, chp1,
nda2, cdc2, sec2, git1, spt2, pmt3, mug62, rsp1, gpa2, wdr44, spo7, pac2, csi1, nog1, clp1, orc2, sqs2, dam1, asi1, kap104, mob1, ppk9, nup85, ark1, cdc16,
rhp41, hhp2, dlc1, mad2, alp11, utp15, cig1, ypt2, spo2, sgo2, rev1, clr4, dbl7, pab1, shk1, alp4, scd1, imp1, klp9, rad24, cdc7, smc5, nbl1, taz1, sad1,
mis20, cam1, gfh1, hus1, pxd1, cyp3, set9, mug27, rem1, arp1, rsv1, rap1, mod21, klf1, wdr8, iws1, nak1, cut23, sfi1, rad16, snf22, bet4, SPOM_SPAC1687.14C, sof1, sgo1,
pic1, sid2, arz1, pcr1, tas3, bqt2, jnm1, swi1, mcp6, alp6, prp3, bub1, mde4, SPOM_SPBC28E12.02, cwf28, SPOM_SPAC11D3.16C, kms2, csc2

GO term: microtubule cytoskeleton
The part of the cytoskeleton (the internal framework of a cell) composed of microtubules and associated proteins.
Identifier: GO:0015630
Parent terms: is a cytoskeleton
Child terms with annotated genes: microtubule organizing center (186); spindle (125); microtubule (42); microtubule associated complex (23); cortical microtubule cytoskeleton (15); post-anaphase microtubule array (6)
